Gene set: regulation of leukocyte chemotaxis
Species: Homo sapiens
Database: Harmonizome dataset GO Biological Process Annotations 2025
Description: Any process that modulates the frequency, rate, or extent of leukocyte chemotaxis. (Gene Ontology, GO_0002688)
Link: http://amigo.geneontology.org/amigo/term/GO:0002688
Set type: biological process
Association: gene-biological process associations from curated gene annotations
Measurement: association by literature curation

Genes (18):
- ADAM17 (ADAM metallopeptidase domain 17)
- CAMK1D (calcium/calmodulin dependent protein kinase ID)
- EDN2 (endothelin 2)
- EDN3 (endothelin 3)
- F2RL1 (F2R like trypsin receptor 1)
- F7 (coagulation factor VII)
- IL6 (interleukin 6)
- IL6R (interleukin 6 receptor)
- LYN (LYN proto-oncogene, Src family tyrosine kinase)
- MDK (midkine)
- MTUS1 (microtubule associated scaffold protein 1)
- NINJ1 (ninjurin 1)
- PTK2B (protein tyrosine kinase 2 beta)
- PTN (pleiotrophin)
- SLC8B1 (solute carrier family 8 member B1)
- SLIT2 (slit guidance ligand 2)
- XCL1 (X-C motif chemokine ligand 1)
- ZNF580 (zinc finger protein 580)
